Organism: Canis lupus familiaris
Source: Gene Ontology annotations
Aspect: biological process
Evidence codes: IBA biological aspect of ancestor; IEA electronic annotation

Genes annotated directly: involved in, IBA; IEA (5):
LPIN3, FAAH, ACOT7, ACOT8, LOC475367

Genes annotated directly: involved in, IEA (5):
- ACAD11 (acyl-CoA dehydrogenase family member 11)
- DECR2 (2,4-dienoyl-CoA reductase 2)
- LPIN1 (lipin 1)
- LPIN2 (lipin 2)
- PCCB (propionyl-CoA carboxylase subunit beta)

Further genes annotated to more specific terms (54):
- DECR1 (2,4-dienoyl-CoA reductase 1)
- ABHD1 (abhydrolase domain containing 1)
- ABHD2 (abhydrolase domain containing 2, acylglycerol lipase)
- PCK2 (phosphoenolpyruvate carboxykinase 2, mitochondrial)
- ACOX2 (acyl-CoA oxidase 2)
- ACAA2 (acetyl-CoA acyltransferase 2)
- ACADVL (acyl-CoA dehydrogenase very long chain)
- ACAT1 (acetyl-CoA acetyltransferase 1)
- HADH (hydroxyacyl-CoA dehydrogenase)
- PCK1 (phosphoenolpyruvate carboxykinase 1)
- HSD17B4 (hydroxysteroid 17-beta dehydrogenase 4)
- CPT1B (carnitine palmitoyltransferase 1B)
- CROT (carnitine O-octanoyltransferase)
- BDH2 (3-hydroxybutyrate dehydrogenase 2)
- AUH (AU RNA binding methylglutaconyl-CoA hydratase)
- HAO1 (hydroxyacid oxidase 1)
- ETFA (electron transfer flavoprotein subunit alpha)
- CPT1A (carnitine palmitoyltransferase 1A)
- HACL1 (2-hydroxyacyl-CoA lyase 1)
- ETFB (electron transfer flavoprotein subunit beta)
- ABCD4 (ATP binding cassette subfamily D member 4)
- ACADM (acyl-CoA dehydrogenase medium chain)
- ABCD1 (ATP binding cassette subfamily D member 1)
- ACADL (acyl-CoA dehydrogenase long chain)
- GCDH (glutaryl-CoA dehydrogenase)
- ACOX3 (acyl-CoA oxidase 3, pristanoyl)
- ECI2 (enoyl-CoA delta isomerase 2)
- ECHDC2 (enoyl-CoA hydratase domain containing 2)
- ACADS (acyl-CoA dehydrogenase short chain)
- CPT1C (carnitine palmitoyltransferase 1C)
- SLC25A17 (solute carrier family 25 member 17)
- CPT2 (carnitine palmitoyltransferase 2)
- EHHADH (enoyl-CoA hydratase and 3-hydroxyacyl CoA dehydrogenase)
- ABCD3 (ATP binding cassette subfamily D member 3)
- LOC481043 (trifunctional enzyme subunit beta, mitochondrial-like)
- ACOX1 (acyl-CoA oxidase 1)
- LOC119869278 (lysosomal cobalamin transporter ABCD4)
- PHYH
- ECI1 (enoyl-CoA delta isomerase 1)
- MTLN (mitoregulin)
- ACAA1 (acetyl-CoA acyltransferase 1)
- HAO2 (hydroxyacid oxidase 2)
- ABCD2 (ATP binding cassette subfamily D member 2)
- ECHDC1 (ethylmalonyl-CoA decarboxylase 1)
- HSD17B10 (hydroxysteroid 17-beta dehydrogenase 10)
- ETFDH (electron transfer flavoprotein dehydrogenase)
- HADHA (hydroxyacyl-CoA dehydrogenase trifunctional multienzyme complex subunit alpha)
- ECHS1 (enoyl-CoA hydratase, short chain 1)
- HADHB (hydroxyacyl-CoA dehydrogenase trifunctional multienzyme complex subunit beta)
- A0A8I3NXQ5
- PEX2 (peroxisomal biogenesis factor 2)
- ACOXL (acyl-CoA oxidase like)
- ADTRP (androgen dependent TFPI regulating protein)
- ABHD3 (abhydrolase domain containing 3, phospholipase)

GO term: fatty acid catabolic process
The chemical reactions and pathways resulting in the breakdown of a fatty acid, any of the aliphatic monocarboxylic acids that can be liberated by hydrolysis from naturally occurring fats and oils. Fatty acids are predominantly straight-chain acids of 4 to 24 carbon atoms, which may be saturated or unsaturated; branched fatty acids and hydroxy fatty acids also occur, and very long chain acids of over 30 carbons are found in waxes.
Identifier: GO:0009062
Synonyms: fatty acid breakdown; fatty acid catabolism; fatty acid degradation
Parent terms: is a fatty acid metabolic process; is a lipid catabolic process; is a monocarboxylic acid catabolic process
Child terms with annotated genes: fatty acid alpha-oxidation (4); fatty acid beta-oxidation (45); short-chain fatty acid catabolic process (3); long-chain fatty acid catabolic process (3); very long-chain fatty acid catabolic process (5); medium-chain fatty acid catabolic process (4)
